Organism: Danio rerio
Source: FishEnrichr library GO Biological Process GeneRIF Predicted zscore
Set type: genes predicted for the term from their co-expression with genes already linked to it

Genes (53):
- npas4a (neuronal PAS domain protein 4a)
- lurap1 (leucine rich adaptor protein 1)
- nav3 (neuron navigator 3)
- atp6v0cb (ATPase H+ transporting V0 subunit cb)
- ly86 (lymphocyte antigen 86)
- foxo6a (forkhead box O6 a)
- foxo3b (forkhead box O3b)
- per2 (period circadian clock 2)
- prkcz (protein kinase C, zeta)
- msi2b (musashi RNA-binding protein 2b)
- ldb2a (LIM domain binding 2a)
- cdk5r1b (cyclin dependent kinase 5, regulatory subunit 1b (p35))
- gcgrb (glucagon receptor b)
- nr5a1a (nuclear receptor subfamily 5, group A, member 1a)
- nsfa (N-ethylmaleimide-sensitive factor a)
- mapk8ip3 (mitogen-activated protein kinase 8 interacting protein 3)
- olfm1b (olfactomedin 1b)
- opn4.1 (opsin 4.1)
- pth4 (parathyroid hormone 4)
- atp6v1b2b (ATPase H+ transporting V1 subunit B2b)
- mul2 (mitochondrial E3 ubiquitin protein ligase 2)
- pcdh19 (protocadherin 19)
- npas4l (neuronal PAS domain protein 4 like)
- sim1a (SIM bHLH transcription factor 1a)
- LOC100149700
- draxina (dorsal inhibitory axon guidance protein a)
- olfm1a (olfactomedin 1a)
- cyp21a2 (cytochrome P450 family 21 subfamily A member 2)
- zic3 (zic family member 3 heterotaxy 1 (odd-paired homolog, Drosophila))
- slc4a1b (solute carrier family 4 member 1b (Diego blood group))
- pcdh15a (protocadherin-related 15a)
- tcf7l2 (transcription factor 7 like 2)
- klf7a (KLF transcription factor 7a)
- atp6v1h (ATPase H+ transporting V1 subunit H)
- clstn1 (calsyntenin 1)
- kif1b (kinesin family member 1B)
- sema6a (sema domain, transmembrane domain (TM), and cytoplasmic domain, (semaphorin) 6A)
- vamp2 (vesicle-associated membrane protein 2)
- elavl4 (ELAV like RNA binding protein 4)
- appb (amyloid beta precursor protein b)
- slit2 (slit homolog 2 (Drosophila))
- LOC101883726
- celf2 (cugbp, Elav-like family member 2)
- kidins220b (kinase D interacting substrate 220b)
- kif5aa (kinesin family member 5A, a)
- atp6v1aa (ATPase H+ transporting V1 subunit Aa)
- abcc5 (ATP binding cassette subfamily C member 5)
- hsp90aa1.2 (heat shock protein 90 alpha family class A member 1, tandem duplicate 2)
- hsp70.3 (heat shock cognate 70-kd protein, tandem duplicate 3)
- asic1a (acid sensing ion channel subunit 1a)
- nr4a3 (nuclear receptor subfamily 4, group A, member 3)
- cnr1 (cannabinoid receptor 1)
- camk1gb (calcium/calmodulin dependent protein kinase IGb)

Gene set: phosphatidylinositol biosynthetic process (GO:0006661)
